Organism: Homo sapiens
Source: Enrichr library Rummagene signatures
Set type: gene sets mined from supplementary tables of open-access papers
Resource: https://rummagene.com/

Labelled up (43):
ANXA10 B4GALNT4 CDNF CEACAM1 CEACAM5 CEACAM6 CEACAM7 CXCL5 CXCL6 CYP1A1 CYP2C18 CYP2C19 CYP2C9 DMBT1 DNAJC15 FOLH1 FOLH1B GBP1 GBP2 GBP3 H2BC5 HLA-DRB1 HLA-DRB3 HLA-DRB4 HLA-DRB5
IGF2BP3 IL33 KLK7 MAP9 ONECUT2 PCDH7 PDE10A PSG1 PSG3 PSG4 PSG6 PSG7 PSG8 PSG9 RARRES1 SLFN12 SLFN12L VSIR

Gene list: PMC8455365-mmc2.xlsx-Comparison-25 Common Elements In B1 UP And B2 UP
Study: PMC8455365
